# macrophage, heart

Organism: Homo sapiens
Source: Human Reference Atlas ASCT+B tables
Organ: heart

Gene markers (4):
C1QA, CD14, CD68, FOLR2

Located in: cardiac muscle of right atrium; cardiac muscle of left atrium; left ventricle myocardium; cardiac muscle tissue of interventricular septum; right ventricle myocardium; moderator band; epicardium
